GO term: ferrous iron binding
Species: Macaca mulatta
Database: Gene Ontology annotations
Description: Binding to a ferrous iron ion, Fe(II).
Identifier: GO:0008198
Parent terms: is a iron ion binding
Aspect: molecular function
Evidence codes: IBA biological aspect of ancestor; IEA electronic annotation

Genes annotated directly (1):
- CDO1 (cysteine dioxygenase type 1): enables, IEA; IBA

Genes annotated directly: enables, IBA (7):
FTL, LOC707011, A0A5F8AH36, USP30, EGLN3, FTMT, FTHL17

Genes annotated directly: enables, IBA; IEA (8):
ACP5, ALKBH1, ALKBH2, EGLN1, EGLN2, FTH1, FXN, ISCU

Genes annotated directly: enables, IEA (8):
ALKBH3, FTO, HAAO, HIF1AN, PHYH, SNCA, TET2, TF
